Cell type: Cardiomyocytes, Cardiomyocytes
Species: Homo sapiens
Database: singleCellBase
Subtypes: Cluster 0; Cluster 1; Cluster 2; Cluster 3; Cluster 4; Cluster 5
Papers: Defining Human cardiac transcription factor hierarchies using integrated single-cell heterogeneity analysis
Tissue: Cardiomyocytes

Markers, PMID 30464173 (10):
PLN CAV1 MYL2 TNNC1 TPM1 FHL2 TNNT2 HEY2 TNNI3 HOPX

Markers, PMID 30464173 (11):
ACTN2, CAC1C, ERBB2, MYBPC3, MYH7, PKP2, RBM20, RYR2, TTN, VCAM1, VEGFA

Markers, PMID 30464173 (5):
- SLC25A51 (solute carrier family 25 member 51)
- TRH (thyrotropin releasing hormone)
- HAND1 (heart and neural crest derivatives expressed 1)
- TAGLN2 (transgelin 2)
- EIF4A1 (eukaryotic translation initiation factor 4A1)

Markers, PMID 30464173 (7):
- IGFBP3 (insulin like growth factor binding protein 3)
- CCN1 (cellular communication network factor 1)
- ACTC1 (actin alpha cardiac muscle 1)
- FN1 (fibronectin 1)
- LUM (lumican)
- COL3A1 (collagen type III alpha 1 chain)
- CCN2 (cellular communication network factor 2)

Markers, PMID 30464173 (9):
- H2AX (H2A.X variant histone)
- E2F1 (E2F transcription factor 1)
- AURKB (aurora kinase B)
- CDKN2D (cyclin dependent kinase inhibitor 2D)
- POLA2 (DNA polymerase alpha 2, accessory subunit)
- CDCA5 (cell division cycle associated 5)
- CDK1 (cyclin dependent kinase 1)
- TOP2A (DNA topoisomerase II alpha)
- CENPW (centromere protein W)

Markers, PMID 30464173 (8):
BUB1, CCNB1, CCNB2, CDC20, CDC27, CDKN2C, CENPA, KIF20A
